Organism: Sus scrofa
Source: miEAA, MNDR mature

microRNAs (5):
ssc-miR-30e-3p ssc-miR-27b-5p ssc-miR-192 ssc-miR-29a-3p ssc-miR-215

microRNA set: Pseudorabies
